# Condensation of Prophase Chromosomes

Organism: Homo sapiens
Source: Harmonizome dataset Reactome Pathways 2014
Set type: pathway

Genes (41):
- RB1 (RB transcriptional corepressor 1)
- SET (SET nuclear proto-oncogene)
- H2BC21 (H2B clustered histone 21)
- MCPH1 (microcephalin 1)
- H2BC5 (H2B clustered histone 5)
- H2BC15 (H2B clustered histone 15)
- H2BC26 (H2B clustered histone 26)
- CCNB1 (cyclin B1)
- H2BC17 (H2B clustered histone 17)
- H2AX (H2A.X variant histone)
- H2AC14 (H2A clustered histone 14)
- H3-3A (H3.3 histone A)
- H2BC12 (H2B clustered histone 12)
- H2BC4 (H2B clustered histone 4)
- H2BC3 (H2B clustered histone 3)
- H2AB1 (H2A.B variant histone 1)
- H2BC9 (H2B clustered histone 9)
- H3C1 (H3 clustered histone 1)
- H2AC6 (H2A clustered histone 6)
- KMT5A (lysine methyltransferase 5A)
- CDK1 (cyclin dependent kinase 1)
- H2BC14 (H2B clustered histone 14)
- NCAPD3 (non-SMC condensin II complex subunit D3)
- H3-4 (H3.4 histone, cluster member)
- NCAPG2 (non-SMC condensin II complex subunit G2)
- H2AC18 (H2A clustered histone 18)
- H2BC12L (H2B clustered histone 12 like)
- PLK1 (polo like kinase 1)
- H2BC11 (H2B clustered histone 11)
- NCAPH2 (non-SMC condensin II complex subunit H2)
- SMC2 (structural maintenance of chromosomes 2)
- SMC4 (structural maintenance of chromosomes 4)
- PHF8 (PHD finger protein 8)
- H2BC1 (H2B clustered histone 1)
- H2BC13 (H2B clustered histone 13)
- H2AZ1 (H2A.Z variant histone 1)
- H2AC4 (H2A clustered histone 4)
- H3C15 (H3 clustered histone 15)
- H2AC20 (H2A clustered histone 20)
- H2AC7 (H2A clustered histone 7)
- H4C1 (H4 clustered histone 1)

Link: http://www.reactome.org/PathwayBrowser/#/R-HSA-2299718
